Organism: Mus musculus
Source: miEAA, GO Annotations indirect mature

microRNAs (30):
- mmu-miR-103-3p
- mmu-miR-128-3p
- mmu-miR-137-3p
- mmu-miR-145b
- mmu-miR-149-5p
- mmu-miR-15a-5p
- mmu-miR-17-5p
- mmu-miR-181a-5p
- mmu-miR-1903
- mmu-miR-1942
- mmu-miR-1955-3p
- mmu-miR-19b-3p
- mmu-miR-200b-3p
- mmu-miR-22-3p
- mmu-miR-223-3p
- mmu-miR-24-3p
- mmu-miR-301b-3p
- mmu-miR-3074-1-3p
- mmu-miR-3086-3p
- mmu-miR-3473c
- mmu-miR-34b-5p
- mmu-miR-362-5p
- mmu-miR-370-3p
- mmu-miR-541-5p
- mmu-miR-683
- mmu-miR-714
- mmu-miR-743a-3p
- mmu-miR-743b-3p
- mmu-miR-758-3p
- mmu-miR-9-5p

microRNA set: peripheral nervous system development (GO:0007422)
